Gene set: microprocessor
Species: Homo sapiens
Database: Harmonizome dataset GeneRIF Biological Term Annotations
Set type: biological term
Association: gene-biological term associations from literature-supported statements describing functions of genes
Measurement: association by literature curation

Genes (15):
- TP53 (tumor protein p53)
- DGCR8 (DGCR8 microprocessor complex subunit)
- BRCA1 (BRCA1 DNA repair associated)
- XRN2 (5'-3' exoribonuclease 2)
- MIR15A (microRNA 15a)
- ILF2 (interleukin enhancer binding factor 2)
- NUCLEOLIN (nucleolin multifunctional protein)
- AURKB (aurora kinase B)
- SETX (senataxin)
- TARDBP (TAR DNA binding protein)
- ILF3 (interleukin enhancer binding factor 3)
- DROSHA (drosha ribonuclease III)
- MIR16-1 (microRNA 16-1)
- LIN28B (lin-28 RNA binding posttranscriptional regulator B)
- EXOSC10 (exosome component 10)
